histone H3K4 deacetylase activity, hydrolytic mechanism
Nakaseomyces glabratus CBS 138, Gene Ontology annotations

Catalysis of the reaction: histone H3 N6-acetyl-L-lysine (position 4) + H2O = histone H3 L-lysine (position 4) + acetate. This reaction represents the removal of an acetyl group from lysine at position 4 of the histone H3 protein.

Identifier: GO:1990162
Synonyms: histone H3-K4 deacetylase activity
Parent terms: is a histone H3K deacetylase activity; is a histone deacetylase activity, hydrolytic mechanism
Aspect: molecular function
Evidence codes: IEA electronic annotation

Genes annotated directly (1):
- HST1 (HST1): enables, IEA
